GO0051434 bh3 domain binding
Homo sapiens, miEAA, miRWalk GO mature

microRNAs (73):
hsa-miR-892b, hsa-miR-29a-3p, hsa-miR-451a, hsa-miR-153-3p, hsa-let-7a-5p, hsa-miR-615-3p, hsa-miR-24-2-5p, hsa-miR-582-5p, hsa-miR-30d-5p, hsa-miR-101-3p, hsa-miR-20a-5p, hsa-miR-148a-3p, hsa-miR-181b-5p, hsa-miR-661, hsa-miR-16-5p, hsa-miR-365a-3p, hsa-miR-133a-3p, hsa-miR-196b-5p, hsa-miR-30a-5p, hsa-miR-26b-5p, hsa-miR-136-5p, hsa-miR-29c-3p, hsa-miR-103a-3p, hsa-miR-148b-3p, hsa-miR-181c-5p,
hsa-miR-15b-5p, hsa-miR-630, hsa-miR-193a-3p, hsa-miR-182-5p, hsa-miR-320a-3p, hsa-miR-17-5p, hsa-miR-34a-5p, hsa-let-7g-5p, hsa-miR-200b-3p, hsa-miR-512-5p, hsa-miR-96-5p, hsa-let-7c-5p, hsa-miR-186-5p, hsa-miR-204-5p, hsa-miR-26a-5p, hsa-miR-876-3p, hsa-miR-7-5p, hsa-miR-133b, hsa-miR-504-5p, hsa-miR-181a-5p, hsa-miR-34b-3p, hsa-miR-29b-3p, hsa-miR-491-5p, hsa-mir-491, hsa-miR-122-5p,
hsa-miR-193b-3p, hsa-miR-375-3p, hsa-miR-23b-3p, hsa-miR-181d-5p, hsa-miR-151a-3p, hsa-miR-34b-5p, hsa-miR-1-3p, hsa-miR-449a, hsa-miR-296-5p, hsa-miR-34c-5p, hsa-miR-21-5p, hsa-miR-429, hsa-miR-148b-5p, hsa-miR-215-5p, hsa-miR-518a-5p, hsa-miR-15a-5p, hsa-miR-195-5p, hsa-miR-143-3p, hsa-miR-125b-5p, hsa-miR-200c-3p, hsa-miR-3679-3p, hsa-miR-192-5p, hsa-miR-484
